# Intercalated amygdalar nucleus

Organism: Mus musculus (genes given as human orthologs)
Source: Harmonizome dataset Allen Brain Atlas Adult Mouse Brain Tissue Gene Expression Profiles
Set type: tissue
Association: gene-tissue associations by differential expression of gene across tissues
Measurement: gene expression by in situ hybridization

High expression (437):
SLC22A24, DEFB116, BNC1, SNRNP27, BCORL1, MBD1, KCTD11, KCNU1, KLK9, TEX10, ULBP1, NCF1, CEP15, DKC1, SLC75A1, PGBD1, SLC2A10, PRPH2, SSBP2, LOC102723545, MBLAC2, ARHGAP19, EPB42, GCM2, PCDH19,
TRAF1, IRAK4, SCML4, EXOC3L1, CSTPP1, IL4R, SLC15A1, OTOF, NPAT, ZFP92, CBR4, PNMT, PIF1, RGL1, ACTRT3, NIFK, CPA4, KRT39, INS, CD68, ZNF613, LYRM9, TPMT, MDP1, ARAF,
PTPRC, FBXO22, ACTG1, TRUB1, HTR7, SBSN, APOM, APOB, RUNX3, FAM110C, STRA8, BET1L, TGM6, BBOF1, DDX27, PRR3, CDKN2A, POLR2K, ZNF280B, SIGLEC10, PCSK9, TFDP1, ANKLE2, PTBP3, FNDC3A,
DIABLO, L2HGDH, MNX1, SLCO2B1, KIF23, TBC1D13, PRSS16, CHL1, ARL5B, OTOR, GDF1, MBTD1, VPS54, SLC25A22, PLA2G5, SHPK, SERP2, CABP2, CZIB, HOOK1, ASCC2, TCEAL5, SLC22A14, ADD1, NAGK,
BCL2L2, CLRN1, ZNF473, PTH1R, QTRT1, CLK2, CHD3, SCN5A, TMEM138, PRR23A, LANCL2, TEKT4, PTH2R, PRPH, RIOK3, CHEK1, EXOC7, ALG14, DDA1, TAS1R2, B4GALNT3, OR52B2, BRIP1, CPS1, CD28,
ELK3, UBTF, STKLD1, ANKFN1, LYPD1, FLOT1, SLC25A51, INTS13, MXD4, CD2BP2, CRHR2, TEKT3, GAS2L3, PCNA, TRIM14, ADGRA2, TXNDC9, METRNL, IZUMO3, NXNL1, HNF1B, CXCL2, MERTK, ACSM5, KLF14,
IKZF3, ACOT12, ZNF326, BCL3, MEAF6, GAL3ST4, SLC30A2, OPN1SW, PAOX, TAF5L, EFNB1, CRIPT, CPB1, LAMB3, XPOT, RRS1, SOX8, PARD6B, HSBP1, WDR76, RIMBP2, CNOT9, EIF2AK3, CCDC83, RBSN,
XRCC6, CSF3R, ANKRA2, VPS26B, DHX34, SMARCC1, CCDC154, PHC1, TRIQK, CYP8B1, SORCS2, MRPS5, ADA, EIF4EBP2, TRIM35, NXPH3, SFTPA1, NRAS, MINDY4, UTP4, N4BP2L2, ERLEC1, YAP1, KBTBD7, NUDCD3,
PRKACB, BFSP1, EFL1, SNX18, XPO7, NPEPL1, EPCAM, CDC14B, STRC, NR2F1, CXCL17, MAP2K1, ACVR2A, AEBP2, JADE2, FBXO6, ASXL3, RYBP, CCDC25, CFAP276, ANTXR1, CRACR2A, OTULINL, ILF2, BDKRB2,
BMP3, SHMT1, CHCHD6, ABCA8, RNF214, CASP6, SLK, HEATR5B, ZDHHC17, FCGR1A, LPCAT3, MMRN1, GADL1, OXTR, RPL21, LRPAP1, ZNF250, BST1, CSRNP2, FOXO1, ZNRF2, ING4, NKAP, PNRC2, UVRAG,
ZC3H7B, ST14, ARHGEF7, ANKZF1, TMEM236, DUS2, ROR1, MACIR, CMPK1, HGF, GJB4, CXCR6, SMYD1, AP1G2, IRF4, PRKAR2B, USPL1, FBXL20, GPS2, SELPLG, SERPINA6, HDAC4, PIK3R6, IPO7, GATD1,
VTI1B, CPA3, DAB2IP, CPNE2, PTBP1, SPC24, FBXO46, IL24, LNX2, PBX3, EGLN2, NABP2, SAA1, ACP1, TWIST1, AP5M1, CRTC2, CALML4, TACR1, TMEM221, FCER2, RSPH4A, CFAP45, ACY1, WFS1,
P2RX7, NECAB1, CYP3A5, RTP4, ANKRD61, SIDT1, RAB5A, MLLT10, GPR171, C6orf141, PIH1D1, EPHA5, PCDHGA7, CLPS, FNDC4, TBX19, HOXA4, STK26, PTPN6, TRIM47, C11orf96, LRRC8E, SEH1L, SUPT6H, VPS28,
UPF3A, FSTL3, CWC25, FBLN5, CEP55, H1-8, USP46, EXD2, TMC3, GABRA2, HACL2, PAPSS2, TMPRSS7, DPP10, NEO1, SYN2, NR2E1, URB1, PEX12, NOTCH1, THY1, PRKRIP1, TECTA, TLX1, SLC36A3,
GRM8, TFEC, TMEM40, HTR3A, LTN1, ARHGEF28, KLB, FBF1, AFG1L, SSR3, TYROBP, TMEM237, MED30, UCP2, SWI5, GPR83, TUSC2, NSG2, PACS1, IL1B, CNGA2, ZNF688, RCCD1, TMEM120B, PEX5,
ADRA2A, CNIH3, CLDN14, LCMT1, HSPBAP1, MEI1, RPH3AL, AP4S1, ZNF706, PIANP, KEL, TMEM9, CCDC42, BUB1B, FOXO3, AASDH, KIF11, TCEAL9, CYP2U1, DHRS4, EFNA1, SOAT1, HELB, PLEKHF2, SFRP5,
EPM2A, ZAR1, GABRB1, MTERF4, SNAI2, P2RY12, AP3D1, MPHOSPH6, IFT38, SYTL1, LSM12, PDZRN4, CLIP4, TESMIN, GALNT11, FBXL16, LRIT2, OR13D1, PPP1R35, SLC22A25, KCTD18, RPS6KA5, FYCO1, ARID4A, TMEM72,
FUT2, CXCR5, SLC52A2, C11orf97, RSBN1, SORCS1, AP1S1, XRN1, NME4, TP53INP1, SNU13, PLCZ1

Low expression (601):
CRYGN ACYP1 IL4I1 TTF2 ACSM4 UBQLNL MBOAT1 TSTD2 TTN RAB33A PLEK SLC20A2 CST8 NT5C1A MKRN3 DTWD2 PHF5A SH2D1A PTGFR HUS1 INAVA PRSS41 GHDC SALL4 FMO3
PSMC2 OR10Q1 LAMTOR3 G6PD UFSP2 PUS7L UBASH3A S100A4 HAO1 TEKTL1 TRMT10A ZKSCAN5 B3GNT5 GBA1 TST FAM163A MOB3B IL5RA BCL6B ARPC2 SLAIN2 MUL1 SLC23A3 MAB21L2 SAMD10
MMP3 REG1A CCDC61 EPYC C6orf120 SFN PRND NUBP2 NUP54 NCF4 CDX4 PLA2R1 PSEN2 ATXN7 IGHMBP2 PAK4 IBSP SOWAHB DCUN1D4 AKAP12 GPR183 ZBTB7B SLC16A3 COX7B GOLPH3
PTH PTX4 MAP7D3 CYB5D1 PLSCR5 TSLIG1 TPCN2 ELMOD2 LRRC3C VWA5A TMEM169 RHOA EIF2S2 DACT1 RAD17 EML3 KRTCAP3 BSND KBTBD12 ADPRM TFAP2E SRPRB TVP23A SMC6 CIDEC
BACH2 KRT81 UBXN2A ANKLE1 LARS2 CHTF18 CCDC120 EIF3K RGMA SERPINB7 RBM48 CDKN2B GLDN CDR2L TMEM89 IFT43 PLEKHG1 PIR LGALS2 GTPBP8 MYH13 SCNM1 SYT15 MCPH1 SCRT2
STK33 INVS TSN CDC25B PRPSAP2 CYP4F2 ZNF251 HHAT SLC39A13 PSMG3 SOX15 DNAJC5B CARMIL2 CYP2R1 LOC100507656 COL4A4 HORMAD1 UAP1 CHSY1 GSR MSANTD1 RPRD1B RNF144A RIOK1 STAMBPL1
C5orf63 FDXACB1 LAYN TMEM185B BPIFA3 FANCC RBBP5 SCRN2 H2AJ PRDX1 NR1H2 GBF1 SPATA3 PLEKHD1 PSMG2 SMARCD2 TRIP6 TMEM106A ITGA2 NOS2 C18orf54 FABP12 B4GALNT2 PKD2L1 RADX
NIF3L1 LCTL PLAA MARVELD3 NDUFV1 POU2F3 SNX19 SHCBP1 FAM228A PDZD7 KCNE4 PBDC1 SIAH1 ATRX OR7A17 PCYOX1L CDADC1 HAT1 STARD9 PMP22 HAL KLHL1 LRBA TEDC1 INTS4
STIP1 PAQR8 DNTTIP2 HEPACAM2 CAPRIN2 FAM170B CCDC71L TPGS1 IL15RA CASP9 RC3H1 SOS2 ZNF267 SPICE1 OGFOD2 TAS2R4 RPP30 REG3A PSMA6 LY75 SLC25A39 DUSP3 PALS2 CLCN7 CA13
EYA3 TPST2 TRIM68 CLUH MCC FAM78B SLC7A6OS FREY1 LRIG3 SH2D4A GRHL2 BLOC1S4 DIP2B SFTPC C9orf72 ELP1 CNTN6 ANXA5 ANKK1 N4BP3 KLC4 CDC26 RAB38 TRIM72 POLA1
TMED9 TBCB ABCA12 UROD GP2 EXOC2 CUBN OR52L1 TMEM132C RIMOC1 KIF13A USP39 TCAF2 PTPN20 ZNF567 OXA1L POLDIP2 TOMM40L SUOX CREG2 SLC23A2 KIF13B ADAT2 MISO1 SENP5
ATOSB MAGEA10 PIK3AP1 POM121L2 IMMP2L COXFA4L2 COASY MGAT4B CA5A CHPF MXD3 MCM5 UBE2U DHRS7C CRLF2 PLEKHM2 KDM2B PTGDR2 MYC SGCZ SCGN CLDN12 LRRC8C KCNJ8 ASAP2
FGF18 SLC12A3 MRPL18 P2RY10 PTAFR ING1 SUFU ODR4 GTSE1 DLX5 RTN4IP1 SLC38A2 SLC38A5 C6orf163 IMPDH1 METTL15 ATG3 PFN1 LATS1 OCIAD1 TMEM127 HOXA10 DDX11 OSTF1 ADAMTSL4
VWCE C1orf52 PLD5 CHST7 LRRN4 LGI3 ERMP1 LPCAT1 RGS9BP ERN1 FH CCDC9B TCF7L1 MMP25 DRAXIN ARHGAP12 LRRC47 MORF4L1 UGT2B17 OR13A1 RASIP1 RAB20 PAPOLB CHCHD3 METTL21C
SACK1C IKBIP NSD2 LRP2BP GOLGB1 ANXA1 PSMB9 CTIF LRIF1 BCLAF3 HIVEP1 DDIT3 RTTN YES1 OAT SERF2 ARHGEF10L PCDHB2 FAM228B KLK6 ULK1 ZNF790 KDM4D IGF1R GPR141
FAF2 LOC390937 YIPF1 KIZ SDAD1 C1orf174 ADAD2 CFL2 TADA3 SELENBP1 VARS1 TIMM10 PIP4P2 NDUFS1 PPA1 DENND5B PSMF1 PPP4C KCNH8 THEMIS ZNF804B TRMT11 PIK3CB TBC1D15 COPE
GPR179 TPD52L3 OLFM4 FUT7 RINT1 CTLA4 TMEM250 PPP1R14D CCSER2 MGP CDH19 COX5A RBM27 PIGW KCNA2 ERC1 SRP68 TMEM217 PSTK FYB1 FAM169A PDCD2L TICRR TRAF5 TTC34
ISCA2 CLOCK SLC15A3 KLK3 PIGX TSC22D3 ZNF622 METRN KLF15 ABCB9 LPAR6 RAD50 DSTN NUS1 ALG10 ZMAT1 TMEM61 ZFP1 MYB SNX32 KCNIP4 PKP4 NOP10 NFATC1 SHLD1
SFXN5 GTF2B GJB1 DNPEP PADI2 DGAT1 LMOD2 CDK2AP2 TPRA1 UNC13C TRIM55 MSANTD3 SPECC1 LGI4 TMEM190 PROP1 MRPL19 CEBPG DISP1 PCBD2 HOXD9 INSL6 ITGA7 MRPL57 TRIP11
TNNT2 NOG REG3G SUCLG2 ZNF750 ASCC1 CCL17 ZNF143 TLCD3B P2RX2 PHLPP1 PANX2 ACER1 KREMEN2 SNCG SLC71A1 SPEM2 BCL2L14 STK24 BRAT1 NECTIN1 MRPL48 TSPAN6 ARL14EP PLCB4
PDCL3 ALPI SLC39A14 AIFM1 CDC50B C1QL4 ITIH1 HOXB6 TREML1 KCNE3 SLC10A3 MIER1 CABP4 RPS18 ABT1 DECR1 IFNLR1 SPATA31F1 OSGEPL1 LETM2 FBXW2 CCR4 AKAP10 H1-3 D2HGDH
FTH1 STYXL1 TRIM29 TMEM216 NKRF PTRH1 KLHL9 CRLF1 KLF3 TMEM81 SNX17 HAUS1 IL17RB IFT172 RAD52 GNB3 TLL2 CXXC5 MAF1 ACSS2 ABCC2 HCK SCFD1 TALDO1 CCDC184
GUSB DIPK1A TMED10 ANXA4 HADH RDM1 TNFSF13B STX6 DKK4 LHFPL6 OR1M1 TMEM71 COMMD9 VGLL1 USP50 ARHGEF1 HR KNOP1 PRMT7 SYT13 ZNF106 LY6G6D MVB12A VEGFB ZNF444
APOO GID4 EPHB3 MAP3K4 RGMB DNAJC25 SMC1A LYRM4 RHOF TMC6 SFR1 DVL3 PAQR6 TMEM252 PRDM11 VWA8 LIG4 ZC4H2 MIEF2 ACAD11 RUSC1 PRCC SUCLG1 DFFA IFNGR1
OR4K5
